GSK3-IN-1
Homo sapiens, Probes & Drugs

Targets (10):
- RAB9A (RAB9A, member RAS oncogene family): biochemical pActivity 6.0
- CYP3A4 (cytochrome P450 family 3 subfamily A member 4): biochemical pActivity 4.7
- CYP2D6 (cytochrome P450 family 2 subfamily D member 6 (gene/pseudogene)): biochemical pActivity 5.7
- FTL (ferritin light chain): biochemical pActivity 4.75
- CYP2C19 (cytochrome P450 family 2 subfamily C member 19): biochemical pActivity 6.9
- NPC1 (NPC intracellular cholesterol transporter 1): biochemical pActivity 5.25
- CYP1A2 (cytochrome P450 family 1 subfamily A member 2): biochemical pActivity 6.1
- SMN1 (survival of motor neuron 1, telomeric): biochemical pActivity 5.0
- CYP2C9 (cytochrome P450 family 2 subfamily C member 9): biochemical pActivity 6.35
- GSK3B (glycogen synthase kinase 3 beta): biochemical pActivity 4.92
